Organism: Danio rerio
Source: Alliance of Genome Resources disease annotations
Evidence codes: IEA electronic annotation

Associated genes (1):
- trmt10c (tRNA methyltransferase 10C, mitochondrial RNase P subunit): implicated via orthology, IEA based on TRMT10C (Hsa)

Disease: combined oxidative phosphorylation deficiency 30
A combined oxidative phosphorylation deficiency that has material basis in homozygous or compound heterozygous mutation in the TRMT10C gene on chromosome 3q12.3.
Identifier: DOID:0111471
Synonyms: COMBINED OXIDATIVE PHOSPHORYLATION DEFECT TYPE 30; COXPD30; TRMT10C-RELATED CONDITION
Parent terms: is a autosomal recessive disease; is a combined oxidative phosphorylation deficiency
